Compounds and their targets, Probes & Drugs
Organism: Homo sapiens

XM462: DEGS1 (biochemical pActivity 5.09)
PD098498: DEGS1 (biochemical pActivity 5.78)
WAY-303009: DEOA (biochemical pActivity 4.14)
KIN59: DEOA (biochemical pActivity 4.36); TYMP (biochemical pActivity 4.34)
PD182404: DEOA (biochemical pActivity 4.42); PPO2 (biochemical pActivity 5.75); TYMP (biochemical pActivity 4.42)
PD182536: DEOA (biochemical pActivity 5.04); TYMP (biochemical pActivity 5.37; cellular pActivity 4.99)
PD095839: DEOA (biochemical pActivity 5.18)
PD182510: DEOA (biochemical pActivity 5.37); TYMP (biochemical pActivity 5.37; cellular pActivity 5.42)
PD182576: DEOA (biochemical pActivity 7.96); TYMP (biochemical pActivity 7.77)
PD193170: DEOC (substrate; covalent)
PD193171: DEOC (substrate; covalent)
DEPTOR-IN-1: DEPTOR (biochemical pActivity 5.03)
PD183007: DFR1 (biochemical pActivity 5.02)
PD008231: DFR1 (biochemical pActivity 6.89); DHFR (biochemical pActivity 4.16)
PD005865: DFR1 (biochemical pActivity 7.26)
PD006064: DFR1 (biochemical pActivity 7.35)
PD006917: DFR1 (biochemical pActivity 7.47); DHFR (biochemical pActivity 6.21); PDF (inhibitor)
PD006068: DFR1 (biochemical pActivity 7.48); FOLA (biochemical pActivity 6.96); DHFR (biochemical pActivity 5.87)
PD183157: DFR1 (biochemical pActivity 7.6); DHFR (biochemical pActivity 6.64)
PD006067: DFR1 (biochemical pActivity 7.66)
PD006066: DFR1 (biochemical pActivity 7.77)
PD004943: DFR1 (biochemical pActivity 8.4); DHFR (biochemical pActivity 8.26)
PD006055: DFRA (biochemical pActivity 5.35); DFR1 (biochemical pActivity 7.48); DHFR (biochemical pActivity 6.54)
DGAT1-IN-3: DGAT1 (biochemical pActivity 7.42; cellular pActivity 6.8)
A 922500: DGAT1 (biochemical pActivity 7.7; cellular pActivity 8.11)
T863: DGAT1 (biochemical pActivity 7.82); SOAT1 (biochemical pActivity 4.92)
ABT-046: DGAT1 (biochemical pActivity 8.1; cellular pActivity 7.6)
CHEMBL3235321: DGAT1 (biochemical pActivity 8.62; cellular pActivity 8.46)
PD102076: DGAT1 (biochemical pActivity 8.74)
Lactam derivative 3: DGAT1 (biochemical pActivity 9.3)
PD063407: DGAT1 (cellular pActivity 7.01)
PD128187: DGAT1 (cellular pActivity 7.85)
Lactam derivative 1: DGAT1 (cellular pActivity 8.0)
PRADIGASTAT: DGAT1 (inhibitor, modulator; biochemical pActivity 7.26; cellular pActivity 7.22; drug target)
AZD-7687: DGAT1 (inhibitor; biochemical pActivity 7.1)
PF-04620110: DGAT1 (inhibitor; biochemical pActivity 7.72; cellular pActivity 7.76)
compound 5B [PMID: 25349648]: DGAT1 (inhibitor; biochemical pActivity 8.41); ADORA2A (biochemical pActivity 5.34); KCNH2 (biochemical pActivity 5.0)
GSK2973980A : DGAT1 (inhibitor; biochemical pActivity 8.52; cellular pActivity 7.12)
PF-06427878: DGAT2 (biochemical pActivity 7.04)
PF-06424439: DGAT2 (biochemical pActivity 7.81; cellular pActivity 8.47)
